Term: ICD10:E713
Species: Homo sapiens
Database: DISEASES (Jensen lab), knowledge channel; confidence from 1 to 5

Genes annotated directly (1):
- ABCD1 (ATP binding cassette subfamily D member 1): confidence 5, MedlinePlus
